Compound: (-)-EGCG-3''-O-ME
Species: Homo sapiens
Database: Probes & Drugs

Targets (4):
- DYRK1A (dual specificity tyrosine phosphorylation regulated kinase 1A): biochemical pActivity 6.37
- MMP14 (matrix metallopeptidase 14): biochemical pActivity 5.77
- MMP7 (matrix metallopeptidase 7): biochemical pActivity 4.7
- MMP2 (matrix metallopeptidase 2): biochemical pActivity 5.06
